positive regulation of hydrogen peroxide-mediated programmed cell death
Homo sapiens, Gene Ontology annotations

Any process that activates or increases the frequency, rate or extent of hydrogen peroxide-mediated programmed cell death.

Identifier: GO:1901300
Synonyms: up regulation of hydrogen peroxide-mediated programmed cell death; up-regulation of hydrogen peroxide-mediated programmed cell death; upregulation of hydrogen peroxide-mediated programmed cell death
Parent terms: is a positive regulation of programmed cell death; is a regulation of hydrogen peroxide-mediated programmed cell death
Regulates: positively regulates hydrogen peroxide-mediated programmed cell death
Aspect: biological process
Evidence codes: IEA electronic annotation; ISS sequence or structural similarity

Genes annotated directly (1):
- MIR17 (microRNA 17): involved in, ISS (occurs in ventricular cardiac muscle cell; occurs in neonate stage)

Genes annotated directly: involved in, IEA (4):
- ENDOG (endonuclease G)
- FOXO3 (forkhead box O3)
- FOXP1 (forkhead box P1)
- PAWR (pro-apoptotic WT1 regulator)
